Organism: Mus musculus
Source: Mouse Genome Informatics, Mammalian Phenotype annotations of single-gene genotypes

Genes whose perturbation gives this phenotype (2):
- Dhx35 (DEAH-box helicase 35): Dhx35<tm1b(EUCOMM)Wtsi>/Dhx35<tm1b(EUCOMM)Wtsi>
- Pdzk1 (PDZ domain containing 1): Pdzk1<tm2b(EUCOMM)Wtsi>/Pdzk1<tm2b(EUCOMM)Wtsi>

Phenotype: double lumen aortic arch
interuption of the 4th aortic arch and persistence of the 5th arch resulting in the presence of two lumens
Identifier: MP:0013981
Parent terms: is a abnormal aortic arch morphology
